Organism: Mus musculus
Source: Mouse Genome Informatics, Mammalian Phenotype annotations of single-gene genotypes

Genes whose perturbation gives this phenotype (3):
- Dact1 (dishevelled-binding antagonist of beta-catenin 1): Dact1<tm1.1Bnrc>/Dact1<tm1.1Bnrc> PMID:19701191; Dact1<tm1Yegc>/Dact1<tm1Yegc> PMID:20145239
- Dh (dominant hemimelia): Dh/Dh PMID:14444358
- Axin1 (axin 1): Axin1<Fu>/Axin1<+> PMID:13340237; Axin1<Fu>/Axin1<Fu> PMID:13340237

Phenotype: urethra atresia
closure, or failure to develop a connection in the canal that leads from the bladder and discharges urine externally
Identifier: MP:0003591
Parent terms: is a abnormal urethra morphology
